Set: RHO
Species: Homo sapiens
Database: Harmonizome dataset Pathway Commons Protein-Protein Interactions
Description: rhodopsin. Retinitis pigmentosa is an inherited progressive disease which is a major cause of blindness in western communities. It can be inherited as an autosomal dominant, autosomal recessive, or X-linked recessive disorder. In the autosomal dominant form,which comprises about 25% of total cases, approximately 30% of families have mutations in the gene encoding the rod photoreceptor-specific protein rhodopsin. This is the transmembrane protein which, when photoexcited, initiates the visual transduction cascade. Defects in this gene are also one of the causes of congenital stationary night blindness. [provided by RefSeq, Jul 2008] (NCBI Entrez Gene Database, 6010)
Link: http://www.ncbi.nlm.nih.gov/gene/6010
Set type: interacting protein
Association: protein-protein associations from low-throughput or high-throughput protein-protein interaction data
Measurement: association by data aggregation

Genes (106):
MCOLN1 CACNA1A GNG8 CACNG2 MCOLN3 GNG10 CACNA1C RCVRN CATSPER4 GNG11 CATSPERD CLIC2 GNB1 TRPC4 GNB5 TRPC6 DNAJB2 GNB4 TRPM3 TRPV1 GRK2 CACNB3 TRPV5 CACNB4 TRPM8
GRK1 RYR3 TRPM6 ATP2B4 GNG12 TRPC3 CACNG4 TRPC7 ITPR1 TRPA1 ORAI1 FKBP1B GNG4 EDEM1 GNAT1 CATSPERG ITPR2 CACNA1B CACNA2D2 RYR2 GNGT2 CACNB1 GNGT1 HTR3D SRI
GNB2 HSPA4 CACNB2 ATP2B1 HTR3A DERL1 ZFYVE9 ATP2B3 HTR3C CATSPER1 GNG5 TRPC5 PRKCA TRPM7 CACNA2D3 GNG13 SAG MCOLN2 RYR1 GNG3 CATSPER2 EEA1 TPCN2 CACNA1E GNB3
TRPV6 ATP2B2 CNGA1 TRDN ITPR3 TPCN1 VCP RDH5 HTR3B UBC TRPV4 CNGB1 GRK5 PPEF1 GNG2 GNAT2 PPP2CA TRPM1 GNG7 CATSPER3 TRPC1 TRPM2 P2RX1 GRK6 CATSPERB
TRPV2 TRPC4AP ARR3 STIM1 TRPV3 CACNA1D
